Organism: Mus musculus
Source: Mouse Genome Informatics, Mammalian Phenotype annotations of single-gene genotypes

Genes whose perturbation gives this phenotype (4):
- Col4a2 (collagen, type IV, alpha 2): Col4a2<ENU4020>/Col4a2<+> PMID:17179069
- Foxe3 (forkhead box E3): Foxe3<dyl>/Foxe3<dyl> PMID:11980846
- Pax6 (paired box 6): Pax6<Mhdaaey18>/Pax6<+> PMID:16303964; Pax6<Mhdaaey11>/Pax6<Mhdaaey11> PMID:16303964; Pax6<tm1.2Xzh>/Pax6<tm1.2Xzh> PMID:22240097; 2 more
- Pxdn (peroxidasin): Pxdn<mhdakta048>/Pxdn<mhdakta048> PMID:24895407

Phenotype: corneal-lenticular stalk
persistent central adhesion between the lens and the cornea
Identifier: MP:0010713
Synonyms: central corneal adhesion to lens; corneal-lens adhesions
Parent terms: is a abnormal lens morphology; is a abnormal cornea morphology
